Phenotype: decreased bone strength
Species: Mus musculus
Database: Mouse Genome Informatics, Mammalian Phenotype annotations of single-gene genotypes
Description: reduced ability of bone to endure the application of force without yielding or breaking
Identifier: MP:0004991
Synonyms: reduced bone strength
Parent terms: is a abnormal bone strength
Child terms with annotated genes: decreased femur yield load (2); decreased femur maximal load (4); decreased vertebra maximal load (1)

Genes whose perturbation gives this phenotype (38):
- Ano5 (anoctamin 5): Ano5<em2Huyi>/Ano5<em2Huyi> PMID:34841576
- Bbx (bobby sox HMG box containing): Bbx<tm1a(EUCOMM)Wtsi>/Bbx<tm1a(EUCOMM)Wtsi> PMID:24652767
- Calca (calcitonin/calcitonin-related polypeptide, alpha): Calca<tm1Rfg>/Calca<tm1Rfg> PMID:12488435
- Chad (chondroadherin): Chad<tm1Gast>/Chad<tm1Gast> PMID:23755099
- Clcn7 (chloride channel, voltage-sensitive 7): Clcn7<tm1.1Mawa>/Clcn7<+> PMID:28942122
- Cldn18 (claudin 18): Cldn18<tm1Lex>/Cldn18<tm1Lex> PMID:23299504
- Clec11a (C-type lectin domain family 11, member a): Clec11a<em1Sjm>/Clec11a<em1Sjm> PMID:27976999
- Col12a1 (collagen, type XII, alpha 1): Col12a1<tm1Debi>/Col12a1<tm1Debi> PMID:21670218
- Col1a1 (collagen, type I, alpha 1): Col1a1<M1Jrt>/Col1a1<+> PMID:24443344; Col1a1<em1Nju>/Col1a1<+> PMID:31369917
- Col1a2 (collagen, type I, alpha 2): Col1a2<oim>/Col1a2<+> PMID:8968022; Col1a2<oim>/Col1a2<oim> PMID:8968022; Col1a2<tm1.1Mcbr>/Col1a2<+> PMID:19594296
- Csf1r (colony stimulating factor 1 receptor): Csf1r<tm1Ers>/Csf1r<tm1Ers> PMID:15312244
- Ebf2 (early B cell factor 2): Ebf2<tm1.1Ggc>/Ebf2<tm1.1Ggc> PMID:16326388
- Esr1 (estrogen receptor 1 (alpha)): Esr1<tm1Ksk>/Esr1<tm1Ksk> PMID:10805804
- Fgfr3 (fibroblast growth factor receptor 3): Fgfr3<tm3.1Llm>/Fgfr3<+> PMID:37345656
- Fzd9 (frizzled class receptor 9): Fzd9<tm1Uta>/Fzd9<tm1Uta> PMID:21402791; Fzd9<tm1Uta>/Fzd9<+> PMID:21402791
- Gja1 (gap junction protein, alpha 1): Gja1<M1Jrt>/Gja1<+> PMID:16155213
- hydro: hydro/? PMID:24227694
- Id1 (inhibitor of DNA binding 1, HLH protein): Id1<tm1Zhu>/Id1<tm1Zhu> PMID:19956687
- Il10 (interleukin 10): Il10<tm1Cgn>/Il10<tm1Cgn> PMID:15362035
- Inpp5d (inositol polyphosphate-5-phosphatase D): Inpp5d<tm1Rkh>/Inpp5d<tm1Rkh> PMID:12161749
- Isg15 (ISG15 ubiquitin-like modifier): Isg15<tm1Kpk>/Isg15<tm1Kpk> PMID:21402791
- Klf10 (Kruppel-like transcription factor 10): Klf10<tm1Sub>/Klf10<tm1Sub> PMID:16876494
- Lgals3 (lectin, galactose binding, soluble 3): Lgals3<em1Vari>/Lgals3<em1Vari> PMID:36062328
- Lrp5 (low density lipoprotein receptor-related protein 5): Lrp5<tm1Grw>/Lrp5<tm1Grw> PMID:24225945
- Ly6a (lymphocyte antigen 6 family member A): Ly6a<tm1Pmf>/Ly6a<tm1Pmf> PMID:12732718
- Mecom (MDS1 and EVI1 complex locus): Mecom<tm1Aspe>/Mecom<tm1Aspe> PMID:24316420
- Mims1 (mitochondrial inner membrane scaffold 1): Fam210a<tm1b(EUCOMM)Wtsi>/Fam210a<+> PMID:29618611
- Ncor2 (nuclear receptor co-repressor 2): Ncor2<tm1Rev>/Ncor2<tm1Rev> PMID:24191050
- Pls3 (plastin 3 (T-isoform)): Pls3<tm1d(EUCOMM)Wtsi>/Y PMID:30204862
- Ppard (peroxisome proliferator activator receptor delta): Ppard<tm1Dsvg>/Ppard<tm1Dsvg> PMID:25279796
- Ppib (peptidylprolyl isomerase B): Ppib<Gt(RST139)Byg>/Ppib<Gt(RST139)Byg> PMID:24968150
- Runx3 (runt related transcription factor 3): Runx3<tm1Yg>/Runx3<tm1Yg> PMID:25605327
- Serpinf1 (serine (or cysteine) peptidase inhibitor, clade F, member 1): Serpinf1<tm1Craw>/Serpinf1<tm1Craw> PMID:23413146
- Sfrp4 (secreted frizzled-related protein 4): Sfrp4<tm1.1Lex>/Sfrp4<tm1.1Lex> PMID:27355534; Sfrp4<tm1.1Blan>/Sfrp4<tm1.1Blan> PMID:27355534
- Slc24a3 (solute carrier family 24 (sodium/potassium/calcium exchanger), member 3): Slc24a3<em#Ebje>/Slc24a3<em#Ebje> PMID:28602864
- Snx10 (sorting nexin 10): Snx10<tm1a(EUCOMM)Raba>/Snx10<tm1a(EUCOMM)Raba> PMID:25811986
- Stim1 (stromal interaction molecule 1): Stim1<tm3Ics>/Stim1<+> PMID:30576443
- Wnt16 (WNT family member 16): Wnt16<tm1Lex>/Wnt16<tm1Lex> PMID:22792071
